Curated Gene Ontology annotations of one organism
Evidence codes: IEP expression pattern; IPI physical interaction

cellular response to carbon dioxide (biological process, GO:0071244)
- dabD (N-geranyl-L-glutamate oxidase): involved in, IEP PMID:30262498
- dabC (Alpha-ketoglutarate dependent kainoid synthase): involved in, IEP PMID:30262498
- dabA (Magnesium-dependent glutamate N-prenyltransferase): involved in, IEP PMID:30262498
- dabB (Domoic acid biosynthesis cluster protein B): involved in, IEP PMID:30262498

cellular response to phosphate starvation (biological process, GO:0016036)
- dabD: involved in, IEP PMID:30262498
- dabC: involved in, IEP PMID:30262498
- dabA: involved in, IEP PMID:30262498
- dabB: involved in, IEP PMID:30262498

identical protein binding (molecular function, GO:0042802)
- FTN (Ferritin): enables, IPI with UniProtKB:B6DMH6 PMID:19037243

Organism: Pseudo-nitzschia multiseries
